Gene set: Respiratory Tract Diseases
Species: Homo sapiens
Database: Harmonizome dataset HuGE Navigator Gene-Phenotype Associations
Set type: phenotype
Association: gene-phenotype associations by automated GWAS curation
Measurement: genetic association by text-mining

Genes (27):
EPHX1 PTGDR2 GSTP1 MPO SULT1A1 TLR4 SERPINA1 CCL5 CAT TBXA2R XRCC2 HLA-DQB1 CFTR TNF NAT1 CYP1A1 TGFB1 HMOX1 CXCL8 GSTM3 GSTM1 CYP2E1 MMP1 POLR1H NQO1
ACE GSTT1
